Posterior Cortical Atrophy Syndrome
Homo sapiens, Harmonizome dataset DisGeNET Gene-Disease Associations

Link: https://www.disgenet.org/browser/0/1/0/C4275079
Set type: disease
Association: gene-disease associations curated from genetic association studies
Measurement: genetic association by data aggregation from genome-wide association and other genetic association studies

Genes (12):
- CSF2 (colony stimulating factor 2)
- GRN (granulin precursor)
- LAMC2 (laminin subunit gamma 2)
- LOC101060233
- OPN1MW (opsin 1, medium wave sensitive)
- OPN1MW2 (opsin 1, medium wave sensitive 2)
- PRNP (prion protein (Kanno blood group))
- PSEN1 (presenilin 1)
- SMUG1 (single-strand-selective monofunctional uracil-DNA glycosylase 1)
- TOMM40 (translocase of outer mitochondrial membrane 40)
- TSPO (translocator protein)
- ZAP70 (zeta chain of T cell receptor associated protein kinase 70)
